Organism: Homo sapiens
Source: Rat Genome Database disease ontology annotations
Evidence codes: EXP inferred from experiment; IAGP association of genotype and phenotype; IDA direct assay; IEP expression pattern; IMP mutant phenotype; ISO sequence orthology; ISS sequence or structural similarity

Genes annotated directly (77):
- BMI1 (BMI1 proto-oncogene, polycomb ring finger): EXP from CTD PMID:24571310
- ANKRD26 (ankyrin repeat domain 26): IAGP from ClinVar PMID:21211618
- DNMT3B (DNA methyltransferase 3 beta): EXP from CTD PMID:32431489
- DAPK1 (death associated protein kinase 1): EXP from CTD PMID:19874806
- DLK1 (delta like non-canonical Notch ligand 1): EXP from CTD PMID:18575777
- IDH1 (isocitrate dehydrogenase (NADP(+)) 1): disease progression, IAGP PMID:24936872
- PRF1 (perforin 1): IAGP from ClinVar PMID:25741868
- CTNNA1 (catenin alpha 1): EXP from CTD PMID:17330099
- ZFPM2 (zinc finger protein, FOG family member 2): IAGP PMID:15705784
- DDX42 (DEAD-box helicase 42): IEP PMID:16211284
- RUNX1 (RUNX family transcription factor 1): EXP from CTD PMID:27992414; IAGP from ClinVar PMID:18723428; IAGP from ClinVar PMID:25741868 | disease progression, IAGP PMID:17910630
- TLR2 (toll like receptor 2): EXP from CTD PMID:28963909
- PRAME (PRAME nuclear receptor transcriptional regulator): IEP PMID:24763007
- ZRSR2 (zinc finger CCCH-type, RNA binding motif and serine/arginine rich 2): EXP from CTD PMID:27992414; IAGP PMID:22343920; IAGP PMID:25586593; 2 more
- MYC (MYC proto-oncogene, bHLH transcription factor): EXP from CTD PMID:10914558
- ACSL6 (acyl-CoA synthetase long chain family member 6): IAGP from ClinVar
- KMT2E (lysine methyltransferase 2E (inactive)): ISO PMID:18952892
- EZH2 (enhancer of zeste 2 polycomb repressive complex 2 subunit): EXP from CTD PMID:20601954 | severity, IAGP PMID:22869879; IEP PMID:21125401
- SMPD3 (sphingomyelin phosphodiesterase 3): EXP from CTD PMID:18283525
- GSTT1 (glutathione S-transferase theta 1): IAGP PMID:8569364 | disease progression, IAGP PMID:23859717
- RAP1GAP (RAP1 GTPase activating protein): IEP PMID:18551404
- PLCB1 (phospholipase C beta 1): EXP from CTD PMID:19805378 | severity, IEP PMID:16820933 | treatment, IDA PMID:21109771
- MTRR (5-methyltetrahydrofolate-homocysteine methyltransferase reductase): susceptibility, IAGP PMID:18774170
- CDKN1B (cyclin dependent kinase inhibitor 1B): IAGP PMID:9171997
- LYL1 (LYL1 basic helix-loop-helix family member): EXP from CTD PMID:16094422
- FASLG (Fas ligand): IEP PMID:15686130; IEP PMID:9557605
- TNF (tumor necrosis factor): IEP PMID:10697556 | disease progression, IEP PMID:15888251
- GNB1 (G protein subunit beta 1): EXP from CTD; IAGP from OMIM
- DNMT1 (DNA methyltransferase 1): EXP from CTD PMID:32431489
- CFLAR (CASP8 and FADD like apoptosis regulator): EXP from CTD PMID:16105982; IEP PMID:14562111
- GFI1 (growth factor independent 1 transcriptional repressor): IEP PMID:18371060
- BCL2L10 (BCL2 like 10): susceptibility, IAGP PMID:24047476 | treatment, IDA PMID:21760590
- GSTM1 (glutathione S-transferase mu 1): susceptibility, IAGP PMID:16620556 | treatment, IAGP PMID:15595630
- ETV6 (ETS variant transcription factor 6): IAGP PMID:12203785; IAGP PMID:18476590; IAGP PMID:9171997
- FLT3 (fms related receptor tyrosine kinase 3): IAGP from ClinVar PMID:22417203
- SRSF2 (serine and arginine rich splicing factor 2): IAGP PMID:23280334; ISS from MouseDO
- ERCC2 (ERCC excision repair 2, TFIIH core complex helicase subunit): IAGP PMID:25154760 | disease progression, IAGP PMID:26482462
- GATA1 (GATA binding protein 1): EXP from CTD PMID:28963909; ISO PMID:15572684; ISS from MouseDO | disease progression, IEP PMID:17570514 | severity, IEP PMID:12145700
- ITGB3 (integrin subunit beta 3): IEP PMID:16121636
- CDKN2A (cyclin dependent kinase inhibitor 2A): severity, IDA PMID:20658957
- CDKN2B (cyclin dependent kinase inhibitor 2B): EXP from CTD PMID:17294728; IDA PMID:20658957 | disease progression, IDA PMID:23683424 | treatment, IDA PMID:17611569
- IL1B (interleukin 1 beta): IEP PMID:10697556
- SF3B1 (splicing factor 3b subunit 1): EXP from CTD; IAGP from ClinVar; IAGP from OMIM; 4 more
- GATA2 (GATA binding protein 2): EXP from CTD PMID:21892158; IAGP from ClinVar; IAGP from ClinVar PMID:20040766; 12 more | severity, IEP PMID:12145700 | susceptibility, IAGP from OMIM
- STAG2 (STAG2 cohesin complex component): EXP from CTD PMID:27992414
- TERT (telomerase reverse transcriptase): IAGP from ClinVar PMID:25741868; IEP PMID:24844605 | severity, IEP PMID:19270495
- XRCC1 (X-ray repair cross complementing 1): IAGP PMID:26482462
- SPHK1 (sphingosine kinase 1): EXP from CTD PMID:18283525
- KRAS (KRas proto-oncogene, GTPase): EXP from CTD PMID:27992414
- LPIN2 (lipin 2): IAGP from ClinVar PMID:17576681
- CD40 (CD40 molecule): IEP PMID:17805323
- SAMD9 (sterile alpha motif domain containing 9): EXP from CTD PMID:27182967; IAGP from ClinVar PMID:25741868; IAGP from ClinVar PMID:28492532
- FAS (Fas cell surface death receptor): IEP PMID:15686130; IEP PMID:9557605
- ATRX (ATRX chromatin remodeler): EXP from CTD PMID:19157545
- HFE (homeostatic iron regulator): EXP from CTD PMID:17001480; IAGP PMID:12624489
- DDX41 (DEAD-box helicase 41): IAGP from ClinVar; IAGP from ClinVar PMID:25741868
- LGR6 (leucine rich repeat containing G protein-coupled receptor 6): EXP from CTD PMID:32215045
- TP53 (tumor protein p53): EXP from CTD PMID:27992414 | disease progression, IAGP PMID:24836762; IEP PMID:25412846 | treatment, IAGP PMID:25573287; IDA PMID:24043769
- IKZF1 (IKAROS family zinc finger 1): IAGP from ClinVar PMID:28492532
- NRAS (NRAS proto-oncogene, GTPase): IAGP from ClinVar PMID:17332249 | disease progression, IAGP PMID:23708912
- TET2-AS1 (TET2 antisense RNA 1): IAGP from ClinVar
- DNMT3A (DNA methyltransferase 3 alpha): EXP from CTD PMID:32431489 | disease progression, IAGP PMID:21415852; IAGP PMID:22066015
- NBEAL2 (neurobeachin like 2): IAGP from ClinVar PMID:21765411
- SRSF11 (serine and arginine rich splicing factor 11): IEP PMID:24244432
- HDAC1 (histone deacetylase 1): EXP from CTD PMID:28963909
- EPO (erythropoietin): EXP from CTD PMID:12670338
- TET2 (tet methylcytosine dioxygenase 2): EXP from CTD PMID:19483684; IAGP from OMIM; IAGP PMID:20693430 | severity, IAGP PMID:23099237
- CSF3R (colony stimulating factor 3 receptor): IEP PMID:12670333 | disease progression, IAGP PMID:15644419
- FCGR3A (Fc gamma receptor IIIa): IDA PMID:24264604
- U2AF1 (U2 small nuclear RNA auxiliary factor 1): EXP from CTD PMID:22158538
- ASXL1 (ASXL transcriptional regulator 1): EXP from CTD PMID:27992414; IAGP from ClinVar; IAGP from OMIM; 9 more | disease progression, IAGP PMID:21576631 | treatment, IAGP PMID:24045501
- MT-TL1 (mitochondrially encoded tRNA leucine 1 (UUA/G)): IAGP from ClinVar PMID:15870203
- GSTP1 (glutathione S-transferase pi 1): susceptibility, IAGP PMID:23278642
- MEFV (MEFV innate immunity regulator, pyrin): susceptibility, IAGP PMID:22351163
- PMEPA1 (prostate transmembrane protein, androgen induced 1): EXP from CTD PMID:32215045
- ARPC1B (actin related protein 2/3 complex subunit 1B): treatment, IDA PMID:22608605
- SLC22A5 (solute carrier family 22 member 5): IEP PMID:12802501

Genes annotated directly: ISS from MouseDO (9):
- ATG7 (autophagy related 7)
- BAP1 (BRCA1 associated deubiquitinase 1)
- CREBBP (CREB binding lysine acetyltransferase)
- EGR1 (early growth response 1)
- MACROH2A1 (macroH2A.1 histone)
- MYBL2 (MYB proto-oncogene like 2)
- NPM1 (nucleophosmin 1)
- POLG (DNA polymerase gamma, catalytic subunit)
- SAMD9L (sterile alpha motif domain containing 9 like)

Shown not to apply (5):
- GSTT1 : no association, IAGP PMID:9164324
- MDM2 (MDM2 proto-oncogene): no association, IAGP PMID:22668018
- NQO1 (NAD(P)H quinone dehydrogenase 1): no association, IAGP PMID:23643325
- TP53 : no association, IAGP PMID:22668018
- XRCC1 : no association, IAGP PMID:26482462

Further genes annotated to more specific terms (36):
ABCB7 ADH5 ALAD ALAS2 ARSA BIRC5 C3 C5 CALR CFB CXCR4 FLT3LG GDF15 GLRX5 HLA-DQA1 HLA-DQB1 HSCB HSPA9 LARS2 MT-ATP6 MT-CO1 PIGA PIGT PUS1 SLC11A2
SLC19A2 SLC25A38 SOD2 SRP72 TBXAS1 TCN2 TFRC TRNT1 TXNRD3 YARS2 YBX1

Disease: myelodysplastic syndrome
A bone marrow cancer that is characterized by under production of white blood cells, red blood cells and platelets.
Identifier: DOID:0050908
Synonyms: dysmyelopoietic syndrome; dysmyelopoietic syndromes; hematopoetic myelodysplasia; hematopoetic myelodysplasias; MDS; myelodysplastic syndromes
Parent terms: is a syndrome; is a bone marrow cancer
Child terms with annotated genes: paroxysmal nocturnal hemoglobinuria (7); AMED syndrome (1); alpha-thalassemia myelodysplasia syndrome (1); Refractory Anemia (32); Bone Marrow Failure Syndrome 1 (1); Primary Lymphedema with Myelodysplasia (2); Monosomy 7 Myelodysplasia and Leukemia Syndrome (2)
